Gene list: CDKN3
Species: Homo sapiens
Database: Harmonizome dataset DEPOD Substrates of Phosphatases
Description: cyclin-dependent kinase inhibitor 3. The protein encoded by this gene belongs to the dual specificity protein phosphatase family. It was identified as a cyclin-dependent kinase inhibitor, and has been shown to interact with, and dephosphorylate CDK2 kinase, thus prevent the activation of CDK2 kinase. This gene was reported to be deleted, mutated, or overexpressed in several kinds of cancers. Alternatively spliced transcript variants encoding different isoforms have been found for this gene. [provided by RefSeq, Aug 2008] (NCBI Entrez Gene Database, 1033)
Link: http://www.koehn.embl.de/depod/showp.php?gene=CDKN3
Set type: phosphatase
Association: substrate-phosphatase associations from curation of literature and protein informatics databases
Measurement: association by data aggregation

Genes (1):
CDK2
